Organism: Drosophila melanogaster
Source: Alliance of Genome Resources curated wild-type expression

Genes expressed here (3):
- unc-4 (unc-4): (adult stage, in situ reporter) PMID:32216875
- fru (fruitless): (adult stage, in situ reporter) PMID:19249272
- ppk (pickpocket): (adult stage, in situ reporter) PMID:25373900; (adult stage, in situ reporter) PMID:19249272

Structure: adult sex peptide sensory neuron
Sensory neuron of the female reproductive tract that responds to sex peptide (Hasemeyer et al., 2009; Yang et al., 2009). There is one cell body of these cells on each lateral oviduct and 3 on either side of the uterus (Yang et al., 2009).
Identifier: FBbt:00111303
Synonyms: sex-peptide neuron; SP sensing neuron; SP-sensing neuron; SPSN
Parent terms: is a fruitless expressing neuron; is a sensory neuron of female reproductive system
Child terms with annotated genes: adult sex peptide sensory neuron of uterus (2); adult sex peptide sensory neuron of lateral oviduct (1)
